Organism: Homo sapiens
Source: Enrichr library Rare Diseases AutoRIF Gene Lists
Set type: genes associated with a disease
Resource: https://amp.pharm.mssm.edu/geneshot/

Genes (15):
GAN CAD CD34 CD4 FES AGA GALE POLE TST STS MYC OSCAR BAD SST INA

Gene set: Stewart Treves syndrome
